glyoxylate metabolic process
Xenopus laevis, Gene Ontology annotations

The chemical reactions and pathways involving glyoxylate, the anion of glyoxylic acid, HOC-COOH.

Identifier: GO:0046487
Synonyms: glyoxylate metabolism
Parent terms: is a aldehyde metabolic process; is a monocarboxylic acid metabolic process
Aspect: biological process
Evidence codes: ISS sequence or structural similarity

Genes annotated directly (1):
- mgat4a.L (alpha-1,3-mannosyl-glycoprotein 4-beta-N-acetylglucosaminyltransferase A L homeolog): acts upstream of or within, ISS
